Gene set: KEGG_LONG_TERM_DEPRESSION
Species: Homo sapiens
Database: MSigDB 2026.2.Hs, KEGG legacy pathways
Description: Long-term depression. Cerebellar long-term depression (LTD), thought to be a molecular and cellular basis for cerebellar learning, is a process involving a decrease in the synaptic strength between parallel fiber (PF) and Purkinje cells (PCs) induced by the conjunctive activation of PFs and climbing fiber (CF). Multiple signal transduction pathways have been shown to be involved in this process. Activation of PFs terminating on spines in dendritic branchlets leads to glutamate release and activation of both AMPA and mGluRs. Activation of CFs, which make multiple synaptic contacts on proximal dendrites, also via AMPA receptors, opens voltage-gated calcium channels (VGCCs) and causes a generalized influx of calcium. These cellular signals, generated from two different synaptic origins, trigger a cascade of events culminating in a phosphorylation-dependent, long-term reduction in AMPA receptor sensitivity at the PF-PC synapse. This may take place either through receptor internalization and/or through receptor desensitization.
Exact source: hsa04730

Members (70):
- ARAF (A-Raf proto-oncogene, serine/threonine kinase)
- BRAF (B-Raf proto-oncogene, serine/threonine kinase)
- CACNA1A (calcium voltage-gated channel subunit alpha1 A)
- CRH (corticotropin releasing hormone)
- CRHR1 (corticotropin releasing hormone receptor 1)
- GNA11 (G protein subunit alpha 11)
- GNA12 (G protein subunit alpha 12)
- GNA13 (G protein subunit alpha 13)
- GNAI1 (G protein subunit alpha i1)
- GNAI2 (G protein subunit alpha i2)
- GNAI3 (G protein subunit alpha i3)
- GNAO1 (G protein subunit alpha o1)
- GNAQ (G protein subunit alpha q)
- GNAS (GNAS complex locus)
- GNAZ (G protein subunit alpha z)
- GRIA1 (glutamate ionotropic receptor AMPA type subunit 1)
- GRIA2 (glutamate ionotropic receptor AMPA type subunit 2)
- GRIA3 (glutamate ionotropic receptor AMPA type subunit 3)
- GRID2 (glutamate ionotropic receptor delta type subunit 2)
- GRM1 (glutamate metabotropic receptor 1)
- GRM5 (glutamate metabotropic receptor 5)
- GUCY1A1 (guanylate cyclase 1 soluble subunit alpha 1)
- GUCY1A2 (guanylate cyclase 1 soluble subunit alpha 2)
- GUCY1B1 (guanylate cyclase 1 soluble subunit beta 1)
- HRAS (HRas proto-oncogene, GTPase)
- IGF1 (insulin like growth factor 1)
- IGF1R (insulin like growth factor 1 receptor)
- ITPR1 (inositol 1,4,5-trisphosphate receptor type 1)
- ITPR2 (inositol 1,4,5-trisphosphate receptor type 2)
- ITPR3 (inositol 1,4,5-trisphosphate receptor type 3)
- JMJD7-PLA2G4B (JMJD7-PLA2G4B readthrough)
- KRAS (KRas proto-oncogene, GTPase)
- LYN (LYN proto-oncogene, Src family tyrosine kinase)
- MAP2K1 (mitogen-activated protein kinase kinase 1)
- MAP2K2 (mitogen-activated protein kinase kinase 2)
- MAPK1 (mitogen-activated protein kinase 1)
- MAPK3 (mitogen-activated protein kinase 3)
- NOS1 (nitric oxide synthase 1)
- NRAS (NRAS proto-oncogene, GTPase)
- PLA2G10 (phospholipase A2 group X)
- PLA2G12A (phospholipase A2 group XIIA)
- PLA2G12B (phospholipase A2 group XIIB)
- PLA2G1B (phospholipase A2 group IB)
- PLA2G2A (phospholipase A2 group IIA)
- PLA2G2C (phospholipase A2 group IIC)
- PLA2G2D (phospholipase A2 group IID)
- PLA2G2E (phospholipase A2 group IIE)
- PLA2G2F (phospholipase A2 group IIF)
- PLA2G3 (phospholipase A2 group III)
- PLA2G4A (phospholipase A2 group IVA)
- PLA2G4B (phospholipase A2 group IVB)
- PLA2G4E (phospholipase A2 group IVE)
- PLA2G5 (phospholipase A2 group V)
- PLA2G6 (phospholipase A2 group VI)
- PLCB1 (phospholipase C beta 1)
- PLCB2 (phospholipase C beta 2)
- PLCB3 (phospholipase C beta 3)
- PLCB4 (phospholipase C beta 4)
- PPP1R17 (protein phosphatase 1 regulatory subunit 17)
- PPP2CA (protein phosphatase 2 catalytic subunit alpha)
- PPP2CB (protein phosphatase 2 catalytic subunit beta)
- PPP2R1A (protein phosphatase 2 scaffold subunit Aalpha)
- PPP2R1B (protein phosphatase 2 scaffold subunit Abeta)
- PRKCA (protein kinase C alpha)
- PRKCB (protein kinase C beta)
- PRKCG (protein kinase C gamma)
- PRKG1 (protein kinase cGMP-dependent 1)
- PRKG2 (protein kinase cGMP-dependent 2)
- RAF1 (Raf-1 proto-oncogene, serine/threonine kinase)
- RYR1 (ryanodine receptor 1)
